Organism: Mus musculus (genes given as human orthologs)
Source: Harmonizome dataset MPO Gene-Phenotype Associations
Set type: phenotype
Association: gene-phenotype associations from phenotyping studies of knockout mice
Measurement: association by various assays depending on phenotype

Genes (93):
PER2 RAB5C PLEKHM2 GALC XDH UMOD RDX TCF7 GRIN2D NFKB1 WTAP ARRB2 LZTR1 SLC34A1 MTSS1 PEDS1 MYSM1 HDGFL2 AP2A2 OSTM1 ASGR1 ZNF175 FBXO11 NAGA AGL
CGAS NT5E NCOA1 SEPTIN8 RETREG3 PITX3 SLC16A2 DAAM2 PIK3C2A FGF23 AKAP9 B4GALNT3 WDR47 SIK3 SLC20A2 ZBTB20 CREB3L1 AMACR AHCYL1 CNN1 ENTPD5 ANKH CRH SLC25A4 FAM20C
PRKCZ AP3S2 ITGB5 FHL1 LMNA KISS1R GPRC5C USP3 ELMOD1 APOE JAK1 TNIK IFT88 CBX6 HPN NUCB2 NPR3 UACA PHEX WDR37 DYNLL1 SLC12A1 CTH MTMR3 CYP27B1
CD28 PITPNA CLCN7 DEGS1 SOD2 ACOX1 DNAJC19 MIR122 FECH VDR TRPC3 RXFP2 BPNT1 SUCO ELK4 MYO7A RIC1 XBP1

Gene set: increased circulating alkaline phosphatase level
elevated concentration in the blood of the enzyme which hydrolyzes orthophosphoric monoesters (Mammalian Phenotype Ontology, MP_0002968)
Link: http://www.informatics.jax.org/searches/Phat.cgi?id=MP:0002968
